Organism: Rattus norvegicus
Source: Alliance of Genome Resources disease annotations
Evidence codes: IEA electronic annotation

Associated genes (1):
- Coq2 (coenzyme Q2, polyprenyltransferase): implicated via orthology, IEA based on COQ2 (Sce), Coq2 (Dme); IEA based on COQ2 (Hsa)

Disease: primary coenzyme Q10 deficiency 1
A primary coenzyme Q10 deficiency that has material basis in an autosomal recessive mutation of the COQ2 gene on chromosome 4q21.22-q21.23.
Identifier: DOID:0070238
Synonyms: coenzyme Q deficiency 1; COQ10D1; CoQ deficiency 1; primary CoQ10 deficiency 1; ubiquinone deficiency 1
Parent terms: is a coenzyme Q10 deficiency disease
